Organism: Xenopus tropicalis
Source: Gene Ontology annotations
Aspect: cellular component
Evidence codes: IBA biological aspect of ancestor

Genes annotated directly (1):
- stpg4 (sperm-tail PG-rich repeat containing 4): is active in, IBA

GO term: male pronucleus
The pronucleus originating from the spermatozoa that was involved in fertilization.
Identifier: GO:0001940
Parent terms: is a pronucleus
